Relations of Homo sapiens MLF2 in MSigDB transcription factor motif sets, through Pathway Commons

MLF2 has its expression controlled by ATF2; ATF3; CREB1; E4F1; GABPA; GABPB2; HNF4A; JUN; MAZ; SP1.